regulation of insulin-like growth factor receptor signaling pathway
Gallus gallus, Gene Ontology annotations

Any process that modulates the frequency, rate or extent of insulin-like growth factor receptor signaling.

Identifier: GO:0043567
Synonyms: regulation of IGF receptor signaling pathway; regulation of IGF receptor signalling pathway; regulation of insulin-like growth factor receptor signalling pathway
Parent terms: is a regulation of signal transduction
Regulates: regulates insulin-like growth factor receptor signaling pathway
Child terms with annotated genes: positive regulation of insulin-like growth factor receptor signaling pathway (1); negative regulation of insulin-like growth factor receptor signaling pathway (5)
Aspect: biological process
Evidence codes: IBA biological aspect of ancestor; IEA electronic annotation; ISS sequence or structural similarity

Genes annotated directly (5):
- A0A8V0XYB6: involved in, IBA
- IGFBP2 (insulin like growth factor binding protein 2): involved in, IBA; ISS
- IGFBP4 (insulin like growth factor binding protein 4): involved in, IBA
- IGFBP5 (insulin like growth factor binding protein 5): involved in, IBA
- LOC100858626 (AN1-type zinc finger protein 2B-like): involved in, IEA

Further genes annotated to more specific terms (5):
- BMP2 (bone morphogenetic protein 2)
- BMP5 (bone morphogenetic protein 5)
- CILP (cartilage intermediate layer protein)
- IGF1 (insulin like growth factor 1)
- INPPL1B (inositol polyphosphate phosphatase like 1B)
